# DLIT_150, allen brain

Organism: Homo sapiens
Source: Human Reference Atlas ASCT+B tables
Organ: allen brain
References: Siletti, Kimberly et al. 2022. "Transcriptomic diversity of cell types across the adult human brain." bioRxiv. https://doi.org/10.1101/2022.10.12.511898; https://doi.org/10.1101/2022.10.12.511898

Gene markers (3):
- POSTN (periostin)
- THEMIS (thymocyte selection associated)
- HPSE2 (heparanase 2 (inactive))

Located in: cerebral cortex
